Organism: Homo sapiens
Source: Human Phenotype Ontology gene annotations

Genes with this phenotype in their diseases (380):
- TMEM216: Retinitis pigmentosa (ORPHA:791, very frequent); Orofaciodigital syndrome type 6 (ORPHA:2754, frequent)
- ABCC6: Generalized arterial calcification of infancy (ORPHA:51608, occasional)
- SOST: Craniodiaphyseal dysplasia (ORPHA:1513, frequent)
- BRD4: Cornelia de Lange syndrome (ORPHA:199, frequent)
- NEK2: Retinitis pigmentosa (ORPHA:791, very frequent)
- P4HA2 (prolyl 4-hydroxylase subunit alpha 2): Giant cell arteritis (ORPHA:397, occasional)
- BMP4: Cleft lip/palate (ORPHA:199306, occasional)
- ODAD2: Primary ciliary dyskinesia (ORPHA:244, occasional)
- BBS1: Retinitis pigmentosa (ORPHA:791, very frequent)
- IFT140: Retinitis pigmentosa (ORPHA:791, very frequent)
- GALNT2: congenital disorder of glycosylation, type iit (OMIM:618885, 1/7)
- RAD21 (RAD21 cohesin complex component): Cornelia de Lange syndrome (ORPHA:199, frequent); Trichorhinophalangeal syndrome type 2 (ORPHA:502, occasional)
- LRP5: autosomal dominant osteopetrosis 1 (OMIM:607634)
- DHX38: Retinitis pigmentosa (ORPHA:791, very frequent)
- SLC7A14 (solute carrier family 7 member 14): Retinitis pigmentosa (ORPHA:791, very frequent)
- AMMECR1: midface hypoplasia, hearing impairment, elliptocytosis, and nephrocalcinosis (OMIM:300990, 1/1)
- PTH1R: metaphyseal chondrodysplasia, Jansen type (OMIM:156400, 3/5)
- ARL3: Retinitis pigmentosa (ORPHA:791, very frequent)
- POU3F4: X-linked mixed hearing loss with perilymphatic gusher (OMIM:304400); Xq21 microdeletion syndrome (ORPHA:1435, frequent)
- HKDC1: Retinitis pigmentosa (ORPHA:791, very frequent)
- HIRA: 22q11.2 deletion syndrome (ORPHA:567, very frequent)
- RSPH9: Primary ciliary dyskinesia (ORPHA:244, occasional)
- CNGB1: Retinitis pigmentosa (ORPHA:791, very frequent)
- KICS2: autosomal recessive intellectual developmental disorder 83 (OMIM:621100, 2/2)
- NSD2: Wolf-Hirschhorn syndrome (OMIM:194190, 40%)
- CLXN: Primary ciliary dyskinesia (ORPHA:244, occasional)
- SNF8: neurodevelopmental disorder plus optic atrophy (OMIM:620784, 1/4)
- POLR1B: Treacher Collins syndrome 4 (OMIM:618939, 5/6); Treacher-Collins syndrome (ORPHA:861, frequent)
- DNAAF11: Primary ciliary dyskinesia (ORPHA:244, occasional)
- STK36: Primary ciliary dyskinesia (ORPHA:244, occasional)
- SPEN: 1p36 deletion syndrome (ORPHA:1606, occasional); Radio-Tartaglia syndrome (OMIM:619312, 2/32)
- AHI1: Retinitis pigmentosa (ORPHA:791, very frequent)
- TUB: Retinitis pigmentosa (ORPHA:791, very frequent)
- FAM161A (FAM161 centrosomal protein A): Retinitis pigmentosa (ORPHA:791, very frequent)
- PRPF3: Retinitis pigmentosa (ORPHA:791, very frequent)
- IDH3A: Retinitis pigmentosa (ORPHA:791, very frequent)
- NIPAL4: Lamellar ichthyosis (ORPHA:313, very rare)
- PIGL (phosphatidylinositol glycan anchor biosynthesis class L): CHIME syndrome (OMIM:280000, 8/8)
- CDCA7: immunodeficiency-centromeric instability-facial anomalies syndrome 3 (OMIM:616910)
- STAC3: Native American myopathy (ORPHA:168572, occasional); Bailey-Bloch congenital myopathy (OMIM:255995)
- SDHB: Sporadic pheochromocytoma/secreting paraganglioma (ORPHA:276621, occasional); Hereditary pheochromocytoma-paraganglioma (ORPHA:29072, occasional)
- MAP3K7: cardiospondylocarpofacial syndrome (OMIM:157800); Cardiospondylocarpofacial syndrome (ORPHA:3238, very frequent); Frontometaphyseal dysplasia (ORPHA:1826, frequent); 1 more
- PGM3: PGM3-CDG (ORPHA:443811, occasional); immunodeficiency 23 (OMIM:615816)
- RLBP1: Retinitis pigmentosa (ORPHA:791, very frequent)
- ENPP1 (ectonucleotide pyrophosphatase/phosphodiesterase 1): Generalized arterial calcification of infancy (ORPHA:51608, occasional)
- FKBP14: Ehlers-Danlos syndrome, kyphoscoliotic type, 2 (OMIM:614557, 1/6)
- ZNF408: Retinitis pigmentosa (ORPHA:791, very frequent)
- BORCS5: Infantile osteopetrosis with neuroaxonal dysplasia (ORPHA:85179, occasional)
- MAX: Hereditary pheochromocytoma-paraganglioma (ORPHA:29072, occasional)
- DLX4: Cleft lip/palate (ORPHA:199306, occasional)
- SPATA7: Retinitis pigmentosa (ORPHA:791, very frequent)
- ARL6: Retinitis pigmentosa (ORPHA:791, very frequent)
- RECQL4: Baller-Gerold syndrome (OMIM:218600); Baller-Gerold syndrome (ORPHA:1225, occasional)
- CACNA1B: neurodevelopmental disorder with seizures and nonepileptic hyperkinetic movements (OMIM:618497, 1/3)
- ARHGAP29: Cleft lip/palate (ORPHA:199306, occasional)
- ODAD4: Primary ciliary dyskinesia (ORPHA:244, occasional)
- SMC1A: Cornelia de Lange syndrome (ORPHA:199, frequent)
- NECTIN1: Isolated cleft lip (ORPHA:199302, very rare); Cleft lip/palate (ORPHA:199306, occasional)
- DNAH1: Primary ciliary dyskinesia (ORPHA:244, occasional)
- RPS26 (ribosomal protein S26): Diamond-Blackfan anemia 10 (OMIM:613309, occasional)
- KIZ: Retinitis pigmentosa (ORPHA:791, very frequent)
- TULP1 (TUB like protein 1): Retinitis pigmentosa (ORPHA:791, very frequent)
- TTC8: Retinitis pigmentosa (ORPHA:791, very frequent)
- ADAMTSL2: Geleophysic dysplasia (ORPHA:2623, frequent)
- IMPG2: Retinitis pigmentosa (ORPHA:791, very frequent)
- LRRC56: Primary ciliary dyskinesia (ORPHA:244, occasional)
- EIF5A: Faundes-Banka syndrome (OMIM:619376, 1/7)
- TSHZ1: aural atresia, congenital (OMIM:607842)
- POLR1C: Treacher Collins syndrome 3 (OMIM:248390, 3/3); Treacher-Collins syndrome (ORPHA:861, frequent)
- ALX1: Frontonasal dysplasia-severe microphthalmia-severe facial clefting syndrome (ORPHA:306542, frequent)
- DNAAF2: Primary ciliary dyskinesia (ORPHA:244, occasional)
- DNAAF6: Primary ciliary dyskinesia (ORPHA:244, occasional)
- RNU6-2: Retinitis pigmentosa (ORPHA:791, very frequent)
- DNAI1 (dynein axonemal intermediate chain 1): Primary ciliary dyskinesia (ORPHA:244, occasional); primary ciliary dyskinesia 1 (OMIM:244400)
- GRIP1 (glutamate receptor interacting protein 1): Fraser syndrome (ORPHA:2052, occasional)
- NFIX: Marshall-Smith syndrome (ORPHA:561, frequent)
- PRPH2 (peripherin 2): Retinitis pigmentosa (ORPHA:791, very frequent)
- CLRN1: Retinitis pigmentosa (ORPHA:791, very frequent)
- COMT: 22q11.2 deletion syndrome (ORPHA:567, very frequent)
- CNGA1 (cyclic nucleotide gated channel subunit alpha 1): Retinitis pigmentosa (ORPHA:791, very frequent)
- TFAP2A: branchiooculofacial syndrome (OMIM:113620); Branchio-oculo-facial syndrome (ORPHA:1297, very frequent)
- CPLANE1: orofaciodigital syndrome type 6 (OMIM:277170); Orofaciodigital syndrome type 6 (ORPHA:2754, frequent)
- GRHL3: Cleft velum (ORPHA:99772, occasional); Cleft hard palate (ORPHA:101023, occasional)
- GSC: short stature-auditory canal atresia-mandibular hypoplasia-skeletal anomalies syndrome (OMIM:602471, 4/4)
- RHO: Retinitis pigmentosa (ORPHA:791, very frequent)
- OFD1: Primary ciliary dyskinesia (ORPHA:244, occasional); Retinitis pigmentosa (ORPHA:791, very frequent); Joubert syndrome 10 (OMIM:300804, 1/1); 1 more
- KIAA1549: Retinitis pigmentosa (ORPHA:791, very frequent)
- PTPN22: Giant cell arteritis (ORPHA:397, occasional)
- CTNND1: Blepharo-cheilo-odontic syndrome (ORPHA:1997, frequent)
- RNU4-2: Retinitis pigmentosa (ORPHA:791, very frequent)
- AMER1: Osteopathia striata-cranial sclerosis syndrome (ORPHA:2780, frequent); osteopathia striata with cranial sclerosis (OMIM:300373)
- ASPRV1 (aspartic peptidase retroviral like 1): Lamellar ichthyosis (ORPHA:313, very rare)
- FGF9: Multiple synostoses syndrome (ORPHA:3237, very frequent)
- FRAS1: Fraser syndrome (ORPHA:2052, occasional); Fraser syndrome 1 (OMIM:219000, 1/2)
- MED16: Guillouet-Gordon syndrome (OMIM:621220, 1/4)
- ABCA12 (ATP binding cassette subfamily A member 12): Lamellar ichthyosis (ORPHA:313, very rare)
- DOT1L: Nil-Deshwar neurodevelopmental syndrome (OMIM:621265, 1/4)
- LTBP3: Geleophysic dysplasia (ORPHA:2623, frequent)
- ARID2 (AT-rich interaction domain 2): Coffin-Siris syndrome 6 (OMIM:617808, 1/4)
- NOTCH2: acroosteolysis dominant type (OMIM:102500, 9/9)
- SLC25A11: Hereditary pheochromocytoma-paraganglioma (ORPHA:29072, occasional)
- FOXL1: otosclerosis 11 (OMIM:620576, 5/8)
- TBX22: Abruzzo-Erickson syndrome (ORPHA:921, occasional)
- POR: Congenital adrenal hyperplasia due to cytochrome P450 oxidoreductase deficiency (ORPHA:95699, occasional); Antley-Bixler syndrome with genital anomalies and disordered steroidogenesis (OMIM:201750)
- UBE4B: 1p36 deletion syndrome (ORPHA:1606, occasional)
- EYS: Retinitis pigmentosa (ORPHA:791, very frequent)
- POMGNT1: Retinitis pigmentosa (ORPHA:791, very frequent)
- RPGR: Primary ciliary dyskinesia (ORPHA:244, occasional); Retinitis pigmentosa (ORPHA:791, very frequent)
- CERKL: Retinitis pigmentosa (ORPHA:791, very frequent)
- DHDDS: Retinitis pigmentosa (ORPHA:791, very frequent)
- TMEM231: Orofaciodigital syndrome type 6 (ORPHA:2754, frequent)
- FSD1L: Retinitis pigmentosa (ORPHA:791, very frequent)
- CFAP74: Primary ciliary dyskinesia (ORPHA:244, occasional)
- ROM1: Retinitis pigmentosa (ORPHA:791, very frequent)
- MEOX1: Klippel-Feil syndrome 2, autosomal recessive (OMIM:214300)
- PRCD: Retinitis pigmentosa (ORPHA:791, very frequent)
- SDHD: Sporadic pheochromocytoma/secreting paraganglioma (ORPHA:276621, occasional); pheochromocytoma/paraganglioma syndrome 1 (OMIM:168000); Hereditary pheochromocytoma-paraganglioma (ORPHA:29072, occasional)
- TSR2: Diamond-Blackfan anemia 14 with mandibulofacial dysostosis (OMIM:300946, 2/2)
- CFAP221 (cilia and flagella associated protein 221): Primary ciliary dyskinesia (ORPHA:244, occasional)
- IL11RA: craniosynostosis and dental anomalies (OMIM:614188, 1/2)
- TRPS1: Trichorhinophalangeal syndrome type 2 (ORPHA:502, occasional)
- SCAPER: Retinitis pigmentosa (ORPHA:791, very frequent)
- PDE6B: Retinitis pigmentosa (ORPHA:791, very frequent)
- RP2: Retinitis pigmentosa (ORPHA:791, very frequent)
- ERCC8: Cockayne syndrome type 3 (ORPHA:90324, occasional)
- LETM1: Wolf-Hirschhorn syndrome (OMIM:194190, 40%)
- DRC2: Primary ciliary dyskinesia (ORPHA:244, occasional)
- CNOT3: intellectual developmental disorder with speech delay, autism, and dysmorphic facies (OMIM:618672, 2/16)
- NME8: Primary ciliary dyskinesia (ORPHA:244, occasional)
- FLNA: otopalatodigital syndrome type 2 (OMIM:304120); Frontometaphyseal dysplasia (ORPHA:1826, frequent); otopalatodigital syndrome type 1 (OMIM:311300)
- B3GLCT: Peters plus syndrome (ORPHA:709, occasional)
- LIPN: Lamellar ichthyosis (ORPHA:313, very rare)
- SEMA4A: Retinitis pigmentosa (ORPHA:791, very frequent)
- EXT1: Trichorhinophalangeal syndrome type 2 (ORPHA:502, occasional)
- SF3B2: craniofacial microsomia 1 (OMIM:164210)
- AFF4: Cognitive impairment-coarse facies-heart defects-obesity-pulmonary involvement-short stature-skeletal dysplasia syndrome (ORPHA:444077, occasional)
- CPLX1: Wolf-Hirschhorn syndrome (OMIM:194190, 40%); developmental and epileptic encephalopathy, 63 (OMIM:617976, 1/3)
- LMNA: Hutchinson-Gilford progeria syndrome (ORPHA:740, very frequent)
- RAI1: Smith-Magenis syndrome (ORPHA:819, frequent)
- VHL: Sporadic pheochromocytoma/secreting paraganglioma (ORPHA:276621, occasional); Hereditary pheochromocytoma-paraganglioma (ORPHA:29072, occasional)
- DNAAF5 (dynein axonemal assembly factor 5): Primary ciliary dyskinesia (ORPHA:244, occasional)
- CHRNG: autosomal recessive multiple pterygium syndrome (OMIM:265000); Autosomal recessive multiple pterygium syndrome (ORPHA:2990, occasional)
- SDHAF2: Hereditary pheochromocytoma-paraganglioma (ORPHA:29072, occasional)
- SIX5: BOR syndrome (ORPHA:107, frequent)
- CCNO: Primary ciliary dyskinesia (ORPHA:244, occasional)
- HSPG2: 1p36 deletion syndrome (ORPHA:1606, occasional)
- ERCC6: Cockayne syndrome type 3 (ORPHA:90324, occasional)
- PRDM16: 1p36 deletion syndrome (ORPHA:1606, occasional)
- ABCA4 (ATP binding cassette subfamily A member 4): Retinitis pigmentosa (ORPHA:791, very frequent)
- SDR9C7: Lamellar ichthyosis (ORPHA:313, very rare)
- NF1: Hereditary pheochromocytoma-paraganglioma (ORPHA:29072, occasional)
- UBB: Cleft velum (ORPHA:99772, occasional); Cleft hard palate (ORPHA:101023, occasional)
- CC2D2A (coiled-coil and C2 domain containing 2A): Retinitis pigmentosa (ORPHA:791, very frequent)
- MAK: Retinitis pigmentosa (ORPHA:791, very frequent)
- HDAC8: Cornelia de Lange syndrome (ORPHA:199, frequent)
- COL2A1: Stickler syndrome type 1 (OMIM:108300, occasional); multiple epiphyseal dysplasia, Beighton type (OMIM:132450); Kniest dysplasia (OMIM:156550)
- ACVR1: fibrodysplasia ossificans progressiva (OMIM:135100)
- CYP4F22: Lamellar ichthyosis (ORPHA:313, very rare)
- IFT172: Retinitis pigmentosa (ORPHA:791, very frequent)
- EP300 (EP300 lysine acetyltransferase): Rubinstein-Taybi syndrome due to EP300 haploinsufficiency (ORPHA:353284, occasional)
- RNU6-9: Retinitis pigmentosa (ORPHA:791, very frequent)
- SNRNP200: Retinitis pigmentosa (ORPHA:791, very frequent)
- LONP1: CODAS syndrome (OMIM:600373, 3/10)
- TTC12: Primary ciliary dyskinesia (ORPHA:244, occasional)
- COQ8B: Retinitis pigmentosa (ORPHA:791, very frequent)
- PRPF31: Retinitis pigmentosa (ORPHA:791, very frequent)
- BEST1: Retinitis pigmentosa (ORPHA:791, very frequent)
- HAX1: Kostmann syndrome (OMIM:610738, 1/2)
- SETD2: Rabin-Pappas syndrome (OMIM:620155, 7/8)
- ANKH: Craniometaphyseal dysplasia (ORPHA:1522, occasional)
- SNRPB (small nuclear ribonucleoprotein polypeptides B and B1): Cerebrocostomandibular syndrome (ORPHA:1393, frequent); cerebrocostomandibular syndrome (OMIM:117650, 6/16)
- TXNL4A: choanal atresia-hearing loss-cardiac defects-craniofacial dysmorphism syndrome (OMIM:608572)
- GJA1: Craniometaphyseal dysplasia (ORPHA:1522, occasional); Oculodentodigital dysplasia (ORPHA:2710, frequent); oculodentodigital dysplasia (OMIM:164200)
- JMJD1C: 22q11.2 deletion syndrome (ORPHA:567, very frequent)
- CRX: Retinitis pigmentosa (ORPHA:791, very frequent)
- RP1: Retinitis pigmentosa (ORPHA:791, very frequent)
- DNAH9: Primary ciliary dyskinesia (ORPHA:244, occasional)
- KCNAB2: 1p36 deletion syndrome (ORPHA:1606, occasional)
- PROM1: Retinitis pigmentosa (ORPHA:791, very frequent)
- IFT43: Retinitis pigmentosa (ORPHA:791, very frequent)
- FANCF: Fanconi anemia complementation group F (OMIM:603467, 2/3)
- GABRD: 1p36 deletion syndrome (ORPHA:1606, occasional)
- TWIST1: Saethre-Chotzen syndrome (ORPHA:794, occasional)
- NOTCH2NLC: oculopharyngodistal myopathy 3 (OMIM:619473, 1/7)
- RERE: 1p36 deletion syndrome (ORPHA:1606, occasional)
- CTNNB1: Osteopathia striata-cranial sclerosis syndrome (ORPHA:2780, frequent)
- MMP23B: 1p36 deletion syndrome (ORPHA:1606, occasional)
- IMPDH1: Retinitis pigmentosa (ORPHA:791, very frequent)
- FLT3LG: immunodeficiency 125 (OMIM:620926, 2/2)
- SRCAP: Floating-Harbor syndrome (ORPHA:2044, occasional); Floating-Harbor syndrome (OMIM:136140, 2/13)
- HYDIN: Primary ciliary dyskinesia (ORPHA:244, occasional)
- ARHGEF38: Cleft lip/palate (ORPHA:199306, occasional)
- DRC4: Primary ciliary dyskinesia (ORPHA:244, occasional); primary ciliary dyskinesia 33 (OMIM:616726)
- PRDM5: Brittle cornea syndrome (ORPHA:90354, frequent)
- GNPTAB: Mucolipidosis type III alpha/beta (ORPHA:423461, frequent); Mucolipidosis type II (ORPHA:576, frequent)
- ODAD1: Primary ciliary dyskinesia (ORPHA:244, occasional)
- UFD1: 22q11.2 deletion syndrome (ORPHA:567, very frequent)
- DNAH5: Primary ciliary dyskinesia (ORPHA:244, occasional)
- RDH12: Retinitis pigmentosa (ORPHA:791, very frequent)
- SDHA: Hereditary pheochromocytoma-paraganglioma (ORPHA:29072, occasional)
- FBN1: Shprintzen-Goldberg syndrome (ORPHA:2462, occasional); Geleophysic dysplasia (ORPHA:2623, frequent)
- PRRX1: agnathia-otocephaly complex (OMIM:202650)
- DVL1: autosomal dominant Robinow syndrome 2 (OMIM:616331, 4/12)
- NIPBL: Cornelia de Lange syndrome 1 (OMIM:122470); Cornelia de Lange syndrome (ORPHA:199, frequent)
- BBS2: Retinitis pigmentosa (ORPHA:791, very frequent)
- ADAMTS3: Hennekam syndrome (ORPHA:2136, occasional)
- TCOF1 (treacle ribosome biogenesis factor 1): Treacher Collins syndrome 1 (OMIM:154500, 66/73); Treacher-Collins syndrome (ORPHA:861, frequent)
- TOPORS: Retinitis pigmentosa (ORPHA:791, very frequent); Orofaciodigital syndrome type 6 (ORPHA:2754, frequent)
- MCIDAS: Primary ciliary dyskinesia (ORPHA:244, occasional)
- DNAAF19: Primary ciliary dyskinesia (ORPHA:244, occasional)
- RPS23: brachycephaly, trichomegaly, and developmental delay (OMIM:617412)
- PIK3C2A (phosphatidylinositol-4-phosphate 3-kinase catalytic subunit type 2 alpha): Oculoskeletodental syndrome (ORPHA:557003, occasional)
- DNAH7: Primary ciliary dyskinesia (ORPHA:244, occasional)
- SPEF2: Primary ciliary dyskinesia (ORPHA:244, occasional)
- RSPH1: Primary ciliary dyskinesia (ORPHA:244, occasional)
- CFAP418: Retinitis pigmentosa (ORPHA:791, very frequent)
- GAS2L2: Primary ciliary dyskinesia (ORPHA:244, occasional)
- RGR: Retinitis pigmentosa (ORPHA:791, very frequent)
- CREB3L1: osteogenesis imperfecta type 16 (OMIM:616229)
- ODAD3: Primary ciliary dyskinesia (ORPHA:244, occasional)
- MASP1: 3MC syndrome 1 (OMIM:257920, 2/3)
- NR2E3 (nuclear receptor subfamily 2 group E member 3): Retinitis pigmentosa (ORPHA:791, very frequent)
- HDAC4 (histone deacetylase 4): 2q37 microdeletion syndrome (ORPHA:1001, occasional)
- NEK10: Primary ciliary dyskinesia (ORPHA:244, occasional)
- DNAH11: Primary ciliary dyskinesia (ORPHA:244, occasional)
- SLC35C1: Leukocyte adhesion deficiency type II (ORPHA:99843, occasional)
- IMPG1: Retinitis pigmentosa (ORPHA:791, very frequent)
- RAB23: RAB23-related Carpenter syndrome (OMIM:201000)
- HGSNAT: Retinitis pigmentosa (ORPHA:791, very frequent)
- ALOX12B: Lamellar ichthyosis (ORPHA:313, very rare)
- POLR1D: Treacher-Collins syndrome (ORPHA:861, frequent); Treacher Collins syndrome 2 (OMIM:613717, 8/12)
- HNRNPK: Neurodevelopmental disorder-craniofacial dysmorphism-cardiac defect-skeletal anomalies syndrome due to a point mutation (ORPHA:453504, occasional); Neurodevelopmental disorder-craniofacial dysmorphism-cardiac defect-skeletal anomalies syndrome due to 9q21.3 microdeletion (ORPHA:352665, occasional)
- NOG: proximal symphalangism 1 (OMIM:185800, frequent); Multiple synostoses syndrome (ORPHA:3237, very frequent); Stapes Ankylosis with Broad Thumbs and Toes (OMIM:184460, very frequent); 1 more
- FGF10 (fibroblast growth factor 10): Lacrimoauriculodentodigital syndrome (ORPHA:2363, occasional)
- SKI: 1p36 deletion syndrome (ORPHA:1606, occasional); Shprintzen-Goldberg syndrome (ORPHA:2462, occasional); Shprintzen-Goldberg syndrome (OMIM:182212, 5/37)
- TP63: Isolated cleft lip (ORPHA:199302, very rare); Cleft lip/palate (ORPHA:199306, occasional); ankyloblepharon-ectodermal defects-cleft lip/palate syndrome (OMIM:106260)
- RBP3: Retinitis pigmentosa (ORPHA:791, very frequent)
- MSX1: Isolated cleft lip (ORPHA:199302, very rare); Cleft lip/palate (ORPHA:199306, occasional)
- KIF7: Orofaciodigital syndrome type 6 (ORPHA:2754, frequent)
- ZNF513 (zinc finger protein 513): Retinitis pigmentosa (ORPHA:791, very frequent)
- ALX3 (ALX homeobox 3): frontorhiny (OMIM:136760)
- RREB1: 22q11.2 deletion syndrome (ORPHA:567, very frequent)
- DDR2 (discoidin domain receptor tyrosine kinase 2): warburg-cinotti syndrome (OMIM:618175, 2/5)
- APC2: Sotos syndrome (ORPHA:821, very rare)
- ZFX: intellectual developmental disorder, X-linked, syndromic 37 (OMIM:301118, 5/18)
- RNU6-1: Retinitis pigmentosa (ORPHA:791, very frequent)
- KIF1B: Hereditary pheochromocytoma-paraganglioma (ORPHA:29072, occasional)
- REEP6: Retinitis pigmentosa (ORPHA:791, very frequent)
- KIAA0753: Orofaciodigital syndrome type 6 (ORPHA:2754, frequent)
- GDF6: Multiple synostoses syndrome (ORPHA:3237, very frequent); Klippel-Feil syndrome 1, autosomal dominant (OMIM:118100, 5/24)
- SAXO6: Retinitis pigmentosa (ORPHA:791, very frequent)
- TNFRSF11A: familial expansile osteolysis (OMIM:174810, 16/20)
- MDH2: Hereditary pheochromocytoma-paraganglioma (ORPHA:29072, occasional)
- ZBTB20: Intellectual disability-cataracts-calcified pinnae-myopathy syndrome (ORPHA:3042, very frequent)
- TBX1: 22q11.2 deletion syndrome (ORPHA:567, very frequent)
- ZMPSTE24: Hutchinson-Gilford progeria syndrome (ORPHA:740, very frequent)
- ZNF469: Brittle cornea syndrome (ORPHA:90354, frequent)
- PRKCZ: 1p36 deletion syndrome (ORPHA:1606, occasional)
- SIX1: branchiootorenal syndrome 1 (OMIM:113650, 7/17); autosomal dominant nonsyndromic hearing loss 23 (OMIM:605192, frequent); BOR syndrome (ORPHA:107, frequent); 1 more
- GP1BB: 22q11.2 deletion syndrome (ORPHA:567, very frequent)
- EPAS1: Sporadic pheochromocytoma/secreting paraganglioma (ORPHA:276621, occasional)
- NEK1: orofaciodigital syndrome II (OMIM:252100, frequent); Orofaciodigital syndrome type 2 (ORPHA:2751, occasional)
- GUCA1B: Retinitis pigmentosa (ORPHA:791, very frequent)
- NOTCH3: lateral meningocele syndrome (OMIM:130720); Lateral meningocele syndrome (ORPHA:2789, very frequent)
- DNAAF3: Primary ciliary dyskinesia (ORPHA:244, occasional)
- TAF11: Isolated cleft lip (ORPHA:199302, very rare)
- HYAL2: Muggenthaler-Chowdhury-Chioza syndrome (OMIM:621063, 4/7)
- RNU6-8: Retinitis pigmentosa (ORPHA:791, very frequent)
- KDM6A: Kabuki syndrome (ORPHA:2322, frequent)
- PDE6G: Retinitis pigmentosa (ORPHA:791, very frequent)
- FOXJ1: Primary ciliary dyskinesia (ORPHA:244, occasional)
- TGM1 (transglutaminase 1): Lamellar ichthyosis (ORPHA:313, very rare)
- SALL4: Acro-renal-ocular syndrome (ORPHA:959, frequent)
- EYA1 (EYA transcriptional coactivator and phosphatase 1): branchiootorenal syndrome 1 (OMIM:113650, 7/17); BOR syndrome (ORPHA:107, frequent); Branchiootic syndrome (ORPHA:52429, frequent); 1 more
- TMEM67 (transmembrane protein 67): RHYNS Syndrome (OMIM:602152)
- BRWD1: Primary ciliary dyskinesia (ORPHA:244, occasional)
- PDE6D: Orofaciodigital syndrome type 6 (ORPHA:2754, frequent)
- PDPN: 1p36 deletion syndrome (ORPHA:1606, occasional)
- HLA-B (major histocompatibility complex, class I, B): Giant cell arteritis (ORPHA:397, occasional)
- PDGFRA: Cleft lip/palate (ORPHA:199306, occasional)
- EFTUD2 (elongation factor Tu GTP binding domain containing 2): mandibulofacial dysostosis-microcephaly syndrome (OMIM:610536); Mandibulofacial dysostosis-microcephaly syndrome (ORPHA:79113, occasional)
- FLNB: Larsen syndrome (OMIM:150250); Larsen syndrome (ORPHA:503, occasional)
- HLA-DRB1: Giant cell arteritis (ORPHA:397, occasional)
- SULT2B1: Lamellar ichthyosis (ORPHA:313, very rare)
- FGFRL1: Wolf-Hirschhorn syndrome (OMIM:194190, 40%)
- FAT4: Hennekam syndrome (ORPHA:2136, occasional); Cerebrofacioarticular syndrome (ORPHA:314679, frequent); van Maldergem syndrome 2 (OMIM:615546)
- ALPK3: cardiomyopathy, familial hypertrophic 27 (OMIM:618052, 1/1)
- ARL2BP (ARF like GTPase 2 binding protein): Retinitis pigmentosa (ORPHA:791, very frequent)
- DRC1: Primary ciliary dyskinesia (ORPHA:244, occasional)
- PRPF4: Retinitis pigmentosa (ORPHA:791, very frequent)
- RIC1: Cleft lip/palate (ORPHA:199306, occasional)
- RPE65: Retinitis pigmentosa (ORPHA:791, very frequent)
- FAM149B1: Orofaciodigital syndrome type 6 (ORPHA:2754, frequent)
- EDNRA: mandibulofacial dysostosis with alopecia (OMIM:616367, 4/4)
- LUZP1 (leucine zipper protein 1): 1p36 deletion syndrome (ORPHA:1606, occasional)
- SMC3: Cornelia de Lange syndrome (ORPHA:199, frequent)
- FANCI (FA complementation group I): Fanconi anemia complementation group I (OMIM:609053)
- TAF4: intellectual developmental disorder, autosomal dominant 73 (OMIM:620450, 1/1)
- SAG: Retinitis pigmentosa (ORPHA:791, very frequent)
- RP1L1: Retinitis pigmentosa (ORPHA:791, very frequent)
- RET (ret proto-oncogene): Sporadic pheochromocytoma/secreting paraganglioma (ORPHA:276621, occasional); Hereditary pheochromocytoma-paraganglioma (ORPHA:29072, occasional)
- FSCN2: Retinitis pigmentosa (ORPHA:791, very frequent)
- DCHS1: van Maldergem syndrome 1 (OMIM:601390, 4/4); Cerebrofacioarticular syndrome (ORPHA:314679, frequent)
- PCGF2: turnpenny-fry syndrome (OMIM:618371, 6/13)
- RNU5B-1: neurodevelopmental disorder with seizures and joint laxity (OMIM:621302, 1/1)
- CDHR1: Retinitis pigmentosa (ORPHA:791, very frequent)
- SH2B1: Proximal 16p11.2 microdeletion syndrome (ORPHA:261197, occasional)
- NME5: Primary ciliary dyskinesia (ORPHA:244, occasional)
- SOX9: campomelic dysplasia (OMIM:114290, 3/5)
- TMEM127: Hereditary pheochromocytoma-paraganglioma (ORPHA:29072, occasional)
- DNAJB13 (DnaJ heat shock protein family (Hsp40) member B13): Primary ciliary dyskinesia (ORPHA:244, occasional)
- CCBE1: Hennekam syndrome (ORPHA:2136, occasional); Hennekam lymphangiectasia-lymphedema syndrome 1 (OMIM:235510)
- ARVCF: 22q11.2 deletion syndrome (ORPHA:567, very frequent)
- DNAL1 (dynein axonemal light chain 1): Primary ciliary dyskinesia (ORPHA:244, occasional)
- GMNN: Meier-Gorlin syndrome 6 (OMIM:616835)
- CFAP300: ciliary dyskinesia, primary, 38 (OMIM:618063, very rare); Primary ciliary dyskinesia (ORPHA:244, occasional)
- NSD1: Sotos syndrome (ORPHA:821, very rare); Sotos syndrome (OMIM:117550)
- CCDC40: Primary ciliary dyskinesia (ORPHA:244, occasional)
- RSPH4A: Primary ciliary dyskinesia (ORPHA:244, occasional)
- MERTK: Retinitis pigmentosa (ORPHA:791, very frequent)
- CFAP20: Retinitis pigmentosa (ORPHA:791, very frequent)
- USH2A (usherin): Retinitis pigmentosa (ORPHA:791, very frequent)
- PRPF8: Retinitis pigmentosa (ORPHA:791, very frequent)
- CDH1 (cadherin 1): Cleft lip/palate (ORPHA:199306, occasional); Blepharo-cheilo-odontic syndrome (ORPHA:1997, frequent)
- BMP2: short stature, facial dysmorphism, and skeletal anomalies with or without cardiac anomalies 1 (OMIM:617877, 4/11)
- KMT2D (lysine methyltransferase 2D): choanal atresia-athelia-hypothyroidism-delayed puberty-short stature syndrome (OMIM:620186, 1/9); Kabuki syndrome (ORPHA:2322, frequent)
- KLHL7 (kelch like family member 7): Retinitis pigmentosa (ORPHA:791, very frequent)
- SDHC: Hereditary pheochromocytoma-paraganglioma (ORPHA:29072, occasional)
- ZMYND10: Primary ciliary dyskinesia (ORPHA:244, occasional)
- TCTN3: Orofaciodigital syndrome type 4 (ORPHA:2753, very frequent); Orofaciodigital syndrome type 6 (ORPHA:2754, frequent)
- CREBBP: Rubinstein-Taybi syndrome due to 16p13.3 microdeletion (ORPHA:353281, occasional); Rubinstein-Taybi syndrome due to CREBBP mutations (ORPHA:353277, occasional)
- CA4: Retinitis pigmentosa (ORPHA:791, very frequent)
- CTBP1: Wolf-Hirschhorn syndrome (OMIM:194190, 40%)
- RSPH3: Primary ciliary dyskinesia (ORPHA:244, occasional)
- IFT88: Retinitis pigmentosa (ORPHA:791, very frequent)
- SMCHD1: arhinia, choanal atresia, and microphthalmia (OMIM:603457, 2/40)
- NAXD: NAD(P)HX dehydratase deficiency (ORPHA:555402, occasional)
- CFAP298 (cilia and flagella associated protein 298): Primary ciliary dyskinesia (ORPHA:244, occasional)
- LRAT: Retinitis pigmentosa (ORPHA:791, very frequent)
- SP7: Craniodiaphyseal dysplasia (ORPHA:1513, frequent)
- SEC24C: 22q11.2 deletion syndrome (ORPHA:567, very frequent)
- CCDC39: Primary ciliary dyskinesia (ORPHA:244, occasional)
- SPAG1: Primary ciliary dyskinesia (ORPHA:244, occasional)
- DHODH: postaxial acrofacial dysostosis (OMIM:263750); Postaxial acrofacial dysostosis (ORPHA:246, frequent)
- NRL: Retinitis pigmentosa (ORPHA:791, very frequent)
- FGFR3: Crouzon syndrome-acanthosis nigricans syndrome (ORPHA:93262, frequent); Lacrimoauriculodentodigital syndrome (ORPHA:2363, occasional); achondroplasia (OMIM:100800); 1 more
- FBXO22: Tayoun-Maawali syndrome (OMIM:621184, 2/9)
- DAW1: Primary ciliary dyskinesia (ORPHA:244, occasional)
- DNAAF4: Primary ciliary dyskinesia (ORPHA:244, occasional)
- AGBL5: Retinitis pigmentosa (ORPHA:791, very frequent)
- DLG1 (discs large MAGUK scaffold protein 1): Cleft lip/palate (ORPHA:199306, occasional)
- DLST: Hereditary pheochromocytoma-paraganglioma (ORPHA:29072, occasional)
- PRPF6: Retinitis pigmentosa (ORPHA:791, very frequent)
- SLC25A24: Gorlin-Chaudhry-Moss syndrome (ORPHA:2095, very frequent); Fontaine progeroid syndrome (OMIM:612289, 3/5)
- FGFR2: Apert syndrome (ORPHA:87, very frequent); Lacrimoauriculodentodigital syndrome (ORPHA:2363, occasional); Saethre-Chotzen syndrome (ORPHA:794, occasional); 2 more
- DNAAF1: Primary ciliary dyskinesia (ORPHA:244, occasional)
- CASZ1: 1p36 deletion syndrome (ORPHA:1606, occasional)
- PCARE: Retinitis pigmentosa (ORPHA:791, very frequent)
- WHCR: Wolf-Hirschhorn syndrome (OMIM:194190, 40%)
- FREM2: Fraser syndrome (ORPHA:2052, occasional)
- FH: Hereditary pheochromocytoma-paraganglioma (ORPHA:29072, occasional)
- IDH3B: Retinitis pigmentosa (ORPHA:791, very frequent)
- MAU2: Cornelia de Lange syndrome (ORPHA:199, frequent)
- IRF6 (interferon regulatory factor 6): Isolated cleft lip (ORPHA:199302, very rare); Cleft lip/palate (ORPHA:199306, occasional)
- DNMT3A: Sporadic pheochromocytoma/secreting paraganglioma (ORPHA:276621, occasional)
- RP9: Retinitis pigmentosa (ORPHA:791, very frequent)
- MYCN: Feingold syndrome type 1 (ORPHA:391641, occasional)
- ELMO2: Ramon syndrome (ORPHA:3019, occasional)
- DNAI2: Primary ciliary dyskinesia (ORPHA:244, occasional)
- MYH3: Autosomal recessive multiple pterygium syndrome (ORPHA:2990, occasional)
- COBLL1: Cleft lip/palate (ORPHA:199306, occasional)
- CA2: Osteopetrosis with renal tubular acidosis (ORPHA:2785, very rare)
- ALOXE3: Lamellar ichthyosis (ORPHA:313, very rare)
- COG1: COG1-congenital disorder of glycosylation (OMIM:611209, 1/2)
- ARHGEF18 (Rho/Rac guanine nucleotide exchange factor 18): Retinitis pigmentosa (ORPHA:791, very frequent)
- PDE6A: Retinitis pigmentosa (ORPHA:791, very frequent)
- AHR: Retinitis pigmentosa (ORPHA:791, very frequent)
- GDF5: Multiple synostoses syndrome (ORPHA:3237, very frequent)
- SF3B4: Nager acrofacial dysostosis (OMIM:154400, 6/7)
- CRB1: Retinitis pigmentosa (ORPHA:791, very frequent)

Further genes annotated to more specific terms (31):
- AMOTL1 (angiomotin like 1)
- ANKRD11 (ankyrin repeat domain 11)
- ARSL (arylsulfatase L)
- B3GALT6 (beta-1,3-galactosyltransferase 6)
- BPTF (bromodomain PHD finger transcription factor)
- CDH11 (cadherin 11)
- CDK5RAP2 (CDK5 regulatory subunit associated protein 2)
- CHD7 (chromodomain helicase DNA binding protein 7)
- COL11A2 (collagen type XI alpha 2 chain)
- COL1A2 (collagen type I alpha 2 chain)
- CTSK (cathepsin K)
- DHRS3 (dehydrogenase/reductase 3)
- EDN1 (endothelin 1)
- ELMOD3 (ELMO domain containing 3)
- FAM20C (FAM20C golgi associated secretory pathway kinase)
- FBXW7 (F-box and WD repeat domain containing 7)
- GJB2 (gap junction protein beta 2)
- HOXA2 (homeobox A2)
- IGBP1 (immunoglobulin binding protein 1)
- MAN2B1 (mannosidase alpha class 2B member 1)
- PAX1 (paired box 1)
- PIGB (phosphatidylinositol glycan anchor biosynthesis class B)
- PORCN (porcupine O-acyltransferase)
- PSMD12 (proteasome 26S subunit, non-ATPase 12)
- PTBP1 (polypyrimidine tract binding protein 1)
- ROBO1 (roundabout guidance receptor 1)
- RPS28 (ribosomal protein S28)
- SGMS2 (sphingomyelin synthase 2)
- TELO2 (telomere maintenance 2)
- VARS1 (valyl-tRNA synthetase 1)
- ZNF699 (zinc finger protein 699)

Phenotype: Conductive hearing impairment
An abnormality of vibrational conductance of sound to the inner ear leading to impairment of sensory perception of sound.
Identifier: HP:0000405
Synonyms: Conduction deafness; Conductive deafness; Conductive hearing loss; Hearing loss, conductive
Parent terms: is a Hearing impairment; is a Functional abnormality of the middle ear
Child terms with annotated genes: Mixed hearing impairment (42); Bilateral conductive hearing impairment (9); Congenital conductive hearing impairment (1); Mild conductive hearing impairment (2); Progressive conductive hearing impairment (3); Severe conductive hearing impairment (1); Unilateral conductive hearing impairment (2)
